glycogen granule
Saccharomyces cerevisiae S288C, Gene Ontology annotations

Cytoplasmic bead-like structures of animal cells, visible by electron microscope. Each granule is a functional unit with the biosynthesis and catabolism of glycogen being catalyzed by enzymes bound to the granule surface.

Identifier: GO:0042587
Synonyms: glycogen particle
Parent terms: is a cellular anatomical structure; part of cytoplasm
Aspect: cellular component
Evidence codes: IDA direct assay; ISS sequence or structural similarity

Genes annotated directly (2):
- GSY1 (glycogen (starch) synthase GSY1): located in, ISS
- GSY2 (glycogen (starch) synthase GSY2): located in, IDA PMID:38832010
